Organism: Rattus norvegicus
Source: Reactome, Enrichment Map gene sets
Note: members projected from human orthologs

Genes (11):
- Skap2 (src kinase associated phosphoprotein 2)
- Cd47 (Cd47 molecule)
- Sirpa (signal-regulatory protein alpha)
- Ptk2b (protein tyrosine kinase 2 beta)
- Grb2 (growth factor receptor bound protein 2)
- LOC100909964 (tyrosine-protein phosphatase non-receptor type substrate 1-like)
- Fyb1 (FYN binding protein 1)
- Sirpb2 (signal-regulatory protein beta 2)
- AABR07008876.1
- Tyrobp (transmembrane immune signaling adaptor Tyrobp)
- Sirpal1 (signal-regulatory protein alpha like 1)

Pathway: Signal regulatory protein family interactions
Identifier: 10185161
